Transcription factor: FOXP1 (forkhead box P1)
Organism: Homo sapiens
Source: TFLink, small- and large-scale evidence (part 2 of 5)

Targets, continued:
CTSA, CTSB, CTSC, CTSD, CTSF, CTSH, CTSK, CTSL, CTSO, CTSS, CTSV, CTSZ, CTTN, CTTNBP2, CTTNBP2NL, CTU1, CTU2, CTXN1, CTXN2, CTXN3, CTXND1, CUBN, CUEDC1, CUEDC2, CUL1,
CUL2, CUL3, CUL4A, CUL4B, CUL5, CUL7, CUL9, CUTA, CUTC, CUX1, CUX2, CWC15, CWC22, CWC25, CWC27, CWF19L1, CWF19L2, CWH43, CX3CR1, CXADR, CXCL1, CXCL12, CXCL17, CXCL2, CXCL3,
CXCL5, CXCL6, CXCL8, CXCR3, CXCR4, CXCR5, CXCR6, CXorf38, CXorf51A, CXorf58, CXorf65, CXorf66, CXXC1, CXXC4, CXXC5, CYB561, CYB561A3, CYB561D1, CYB561D2, CYB5A, CYB5B, CYB5D1, CYB5D2, CYB5R1, CYB5R4,
CYB5R5, CYBA, CYBC1, CYC1, CYCS, CYFIP1, CYFIP2, CYGB, CYLD, CYP17A1, CYP1A1, CYP1B1, CYP20A1, CYP24A1, CYP26A1, CYP26B1, CYP26C1, CYP27A1, CYP27B1, CYP27C1, CYP2E1, CYP2F1, CYP2J2, CYP2R1, CYP2U1,
CYP39A1, CYP3A43, CYP3A5, CYP3A7, CYP46A1, CYP4A11, CYP4B1, CYP4F11, CYP4F12, CYP4F3, CYP4V2, CYP51A1, CYP7A1, CYP8B1, CYREN, CYRIB, CYS1, CYSLTR1, CYSRT1, CYSTM1, CYTH1, CYTH2, CYTH3, CYTH4, CYTIP,
CZIB, D2HGDH, DAAM1, DAAM2, DAB1, DAB2, DAB2IP, DACH1, DACH2, DACT1, DACT2, DACT3, DAD1, DAG1, DAGLA, DAGLB, DALRD3, DAND5, DAO, DAOA, DAP, DAP3, DAPK2, DAPK3, DAPL1,
DAPP1, DARS1, DARS2, DAW1, DAXX, DAZAP1, DAZAP2, DAZL, DBF4, DBF4B, DBI, DBN1, DBNDD1, DBNDD2, DBNL, DBP, DBR1, DBT, DBX1, DCAF1, DCAF10, DCAF11, DCAF12, DCAF13, DCAF15,
DCAF16, DCAF17, DCAF4, DCAF5, DCAF6, DCAF7, DCAF8, DCAKD, DCBLD2, DCC, DCDC2, DCDC2B, DCHS2, DCK, DCLK1, DCLK2, DCLK3, DCLRE1A, DCLRE1B, DCLRE1C, DCN, DCP1A, DCP1B, DCP2, DCPH1,
DCPS, DCT, DCTD, DCTN1, DCTN2, DCTN4, DCTN5, DCTN6, DCTPP1, DCUN1D1, DCUN1D2, DCUN1D3, DCUN1D4, DCUN1D5, DCXR, DDA1, DDAH1, DDAH2, DDB1, DDB2, DDC, DDHD1, DDHD2, DDI2, DDIAS,
DDIT3, DDIT4, DDN, DDOST, DDR1, DDR2, DDRGK1, DDX1, DDX10, DDX11, DDX17, DDX18, DDX19A, DDX19B, DDX20, DDX21, DDX23, DDX24, DDX25, DDX27, DDX31, DDX39A, DDX39B, DDX3X, DDX3Y,
DDX4, DDX41, DDX42, DDX46, DDX47, DDX49, DDX5, DDX50, DDX51, DDX52, DDX54, DDX55, DDX56, DDX59, DDX6, DDX60, DEAF1, DECR1, DECR2, DEDD, DEDD2, DEF6, DEF8, DEFB123, DEFB132,
DEGS1, DEGS2, DEK, DELE1, DEMA1, DENND10, DENND11, DENND1A, DENND1B, DENND1C, DENND2A, DENND2B, DENND2C, DENND2D, DENND3, DENND4A, DENND4B, DENND4C, DENND5A, DENND5B, DENND6A, DENND6B, DENR, DEPDC1, DEPDC1B,
DEPDC4, DEPDC5, DEPDC7, DEPP1, DEPTOR, DERA, DERL1, DERL2, DERPC, DESI1, DESI2, DET1, DEXI, DFFA, DFFB, DGAT1, DGAT2, DGAT2L6, DGCR2, DGCR6, DGCR6L, DGCR8, DGKA, DGKD, DGKE,
DGKG, DGKH, DGKI, DGKK, DGKQ, DGKZ, DGLUCY, DGUOK, DHCR24, DHCR7, DHDDS, DHDH, DHFR, DHFR2, DHODH, DHPS, DHRS1, DHRS12, DHRS13, DHRS2, DHRS3, DHRS4, DHRS4L2, DHRS7, DHRS7B,
DHRS9, DHTKD1, DHX15, DHX16, DHX29, DHX30, DHX32, DHX33, DHX34, DHX35, DHX36, DHX37, DHX38, DHX40, DHX57, DHX58, DHX8, DHX9, DIABLO, DIAPH1, DIAPH2, DIAPH3, DICER1, DIDO1, DIMT1,
DIO1, DIO2, DIO3, DIP2A, DIP2B, DIP2C, DIP2C-AS1, DIPK1A, DIPK1B, DIPK2A, DIPK2B, DIRAS2, DIRAS3, DIS3, DIS3L, DIS3L2, DISC1, DISP1, DISP2, DISP3, DIXDC1, DKC1, DKFZp434P228, DKK1, DKKL1,
DLAT, DLC1, DLD, DLEC1, DLEU1, DLG1, DLG2, DLG3, DLG4, DLG5, DLGAP1, DLGAP3, DLGAP4, DLGAP5, DLK1, DLL1, DLL3, DLL4, DLST, DLX1, DLX2, DLX3, DLX4, DLX5, DLX6,
DMAC2, DMAC2L, DMAP1, DMC1, DMD, DMGDH, DMKN, DMPK, DMRT1, DMRT2, DMRT3, DMRTA1, DMRTA2, DMRTB1, DMTF1, DMTN, DMWD, DMXL1, DMXL2, DNA2, DNAAF1, DNAAF10, DNAAF11, DNAAF19, DNAAF2,
DNAAF3, DNAAF4, DNAAF5, DNAAF6, DNAAF8, DNAAF9, DNAH1, DNAH10, DNAH11, DNAH12, DNAH14, DNAH2, DNAH5, DNAH6, DNAH7, DNAH8, DNAH9, DNAI1, DNAI3, DNAI4, DNAI7, DNAJA1, DNAJA2, DNAJA3, DNAJA4,
DNAJB1, DNAJB11, DNAJB12, DNAJB13, DNAJB14, DNAJB2, DNAJB4, DNAJB5, DNAJB6, DNAJB9, DNAJC1, DNAJC10, DNAJC11, DNAJC12, DNAJC13, DNAJC14, DNAJC15, DNAJC16, DNAJC17, DNAJC18, DNAJC19, DNAJC2, DNAJC21, DNAJC22, DNAJC24,
DNAJC25, DNAJC25-GNG10, DNAJC27, DNAJC28, DNAJC3, DNAJC30, DNAJC4, DNAJC5, DNAJC5B, DNAJC5G, DNAJC6, DNAJC7, DNAJC8, DNAJC9, DNAL1, DNAL4, DNALI1, DNASE1, DNASE1L1, DNASE1L3, DNASE2, DND1, DNER, DNHD1, DNLZ,
DNM1, DNM1L, DNM2, DNM3, DNMBP, DNMT1, DNMT3A, DNMT3B, DNMT3L, DNPEP, DNPH1, DNTTIP1, DNTTIP2, DOC2A, DOC2B, DOCK1, DOCK10, DOCK11, DOCK2, DOCK3, DOCK4, DOCK5, DOCK6, DOCK7, DOCK8,
DOCK9, DOHH, DOK1, DOK3, DOK4, DOK6, DOK7, DOLK, DOLPP1, DONSON, DOP1A, DOP1B, DORIP1, DOT1L, DPAGT1, DPCD, DPEP1, DPEP2, DPEP2NB, DPF1, DPF2, DPF3, DPH1, DPH2, DPH3,
DPH5, DPH6, DPH7, DPM1, DPM2, DPM3, DPP3, DPP4, DPP6, DPP7, DPP8, DPP9, DPPA2, DPPA4, DPY19L1, DPY19L2, DPY19L3, DPY19L4, DPY30, DPYD, DPYSL2, DPYSL3, DPYSL4, DPYSL5, DQX1,
DR1, DRAM1, DRAM2, DRAP1, DRAXIN, DRC1, DRC10, DRC11, DRC12, DRC2, DRC3, DRC4, DRC5, DRC7, DRC8, DRC9, DRD1, DRD2, DRD3, DRG1, DRG2, DROSHA, DSC2, DSC3, DSCAM,
DSCAML1, DSCC1, DSCR4, DSE, DSG2, DSG4, DSN1, DSP, DST, DSTN, DSTYK, DTD1, DTD2, DTL, DTNA, DTNB, DTNBP1, DTWD1, DTWD2, DTX1, DTX2, DTX3, DTX3L, DTX4, DTYMK,
DUS1L, DUS2, DUS3L, DUS4L, DUSP1, DUSP10, DUSP11, DUSP12, DUSP13B, DUSP14, DUSP16, DUSP18, DUSP19, DUSP2, DUSP22, DUSP23, DUSP26, DUSP28, DUSP3, DUSP4, DUSP5, DUSP6, DUSP7, DUSP8, DUSP9,
DUT, DVL1, DVL2, DVL3, DXO, DYM, DYNC1H1, DYNC1I1, DYNC1I2, DYNC1LI1, DYNC1LI2, DYNC2H1, DYNC2I1, DYNC2I2, DYNC2LI1, DYNLL1, DYNLL2, DYNLRB1, DYNLRB2, DYNLT1, DYNLT2, DYNLT2B, DYNLT3, DYNLT4, DYRK1A,
DYRK1B, DYRK2, DYRK3, DYRK4, DYSF, DZANK1, DZIP1, DZIP1L, DZIP3, E2F1, E2F2, E2F3, E2F4, E2F5, E2F6, E2F7, E2F8, E4F1, EAF1, EAF2, EAPP, EARS2, EBAG9, EBF1, EBF2,
EBF3, EBF4, EBI3, EBNA1BP2, EBP, EBPL, ECD, ECE1, ECE2, ECH1, ECHDC1, ECHDC2, ECI1, ECI2, ECM1, ECM2, ECPAS, ECSIT, ECT2, EDA, EDA2R, EDAR, EDC3, EDC4, EDEM1,
EDEM2, EDEM3, EDF1, EDIL3, EDN1, EDN2, EDRF1, EEA1, EED, EEF1A1, EEF1A2, EEF1AKMT1, EEF1AKMT2, EEF1AKMT3, EEF1AKMT4, EEF1AKMT4-ECE2, EEF1B2, EEF1D, EEF1E1, EEF1E1-BLOC1S5, EEF1G, EEF2, EEF2K, EEF2KMT, EEFSEC,
EEIG1, EEIG2, EEPD1, EFCAB10, EFCAB11, EFCAB12, EFCAB13, EFCAB14, EFCAB5, EFCAB6, EFCAB7, EFCAB8, EFCC1, EFEMP1, EFEMP2, EFHB, EFHC1, EFHD1, EFHD2, EFL1, EFNA1, EFNA3, EFNA4, EFNA5, EFNB1,
EFNB2, EFNB3, EFR3A, EFR3B, EFS, EFTUD2, EGFL8, EGFLAM, EGFR, EGLN1, EGLN2, EGLN3, EGR1, EGR2, EGR3, EGR4, EHBP1, EHBP1L1, EHD1, EHD2, EHD3, EHD4, EHF, EHHADH, EHMT1,
EHMT2, EI24, EID1, EID2, EID2B, EIF1, EIF1AD, EIF1AX, EIF1AY, EIF1B, EIF2A, EIF2AK1, EIF2AK2, EIF2AK3, EIF2AK4, EIF2B1, EIF2B2, EIF2B3, EIF2B4, EIF2B5, EIF2D, EIF2S1, EIF2S2, EIF2S3, EIF3A,
EIF3B, EIF3D, EIF3E, EIF3F, EIF3G, EIF3H, EIF3I, EIF3J, EIF3K, EIF3L, EIF3M, EIF4A1, EIF4A2, EIF4A3, EIF4B, EIF4E, EIF4E1B, EIF4E2, EIF4E3, EIF4EBP1, EIF4EBP2, EIF4EBP3, EIF4ENIF1, EIF4G1, EIF4G2,
EIF4G3, EIF4H, EIF5, EIF5A, EIF5A2, EIF5B, EIF6, EIPR1, ELAC1, ELAC2, ELANE, ELAPOR1, ELAPOR2, ELAVL1, ELAVL2, ELAVL3, ELF1, ELF2, ELF3, ELF4, ELF5, ELFN1, ELK1, ELK3, ELK4,
ELL, ELL2, ELL3, ELMO1, ELMO2, ELMO3, ELMOD2, ELMOD3, ELN, ELOA, ELOA2, ELOB, ELOC, ELOF1, ELOVL1, ELOVL2, ELOVL3, ELOVL4, ELOVL5, ELOVL6, ELOVL7, ELP1, ELP2, ELP3, ELP4,
ELP5, ELP6, ELSPBP1, EMB, EMC1, EMC10, EMC2, EMC3, EMC4, EMC6, EMC7, EMC8, EMC9, EMCN, EMD, EME1, EME2, EMG1, EMID1, EMILIN2, EMILIN3, EML1, EML2, EML3, EML4,
EML5, EML6, EMP1, EMP2, EMP3, EMSY, EMX1, EMX2, EN1, EN2, ENAH, ENAM, ENC1, ENDOD1, ENDOG, ENDOV, ENGASE, ENHO, ENKD1, ENKUR, ENO1, ENO3, ENO4, ENOPH1, ENOSF1,
ENOX1, ENOX2, ENPP1, ENPP2, ENPP3, ENPP4, ENPP5, ENSA, ENTPD1, ENTPD2, ENTPD4, ENTPD5, ENTPD6, ENTPD7, ENTPD8, ENTR1, ENTREP3, ENY2, EOGT, EOLA1, EOLA2, EOMES, EP300, EP400, EP400P1,
EPAS1, EPB41, EPB41L1, EPB41L2, EPB41L3, EPB41L4A, EPB41L4B, EPB41L5, EPC1, EPC2, EPCAM, EPDR1, EPG5, EPHA1, EPHA2, EPHA3, EPHA4, EPHA5, EPHA6, EPHA7, EPHB1, EPHB2, EPHB3, EPHB4, EPHB6,
EPHX1, EPHX2, EPM2A, EPM2AIP1, EPN1, EPN2, EPN3, EPO, EPOP, EPOR, EPPK1, EPRS1, EPS15, EPS15L1, EPS8, EPS8L1, EPS8L2, ERAL1, ERAP1, ERAP2, ERBB2, ERBB3, ERBB4, ERBIN, ERC1,
ERC2, ERCC1, ERCC2, ERCC3, ERCC4, ERCC5, ERCC6, ERCC6L, ERCC6L2, ERCC8, EREG, ERF, ERFE, ERG, ERG28, ERGIC1, ERGIC2, ERGIC3, ERH, ERI1, ERI2, ERI3, ERICH1, ERICH6, ERLEC1,
ERLIN1, ERLIN2, ERMAP, ERMARD, ERMN, ERMP1, ERN1, ERN2, ERO1A, ERO1B, ERP27, ERP29, ERP44, ERRFI1, ERV3-1, ERVK3-1, ERVMER34-1, ESAM, ESCO1, ESCO2, ESD, ESF1, ESM1, ESPL1, ESPN,
ESPNL, ESR1, ESR2, ESRP1, ESRP2, ESRRA, ESRRB, ESRRG, ESS2, ESYT1, ESYT2, ESYT3, ETAA1, ETF1, ETFA, ETFB, ETFBKMT, ETFDH, ETFRF1, ETHE1, ETNK1, ETNK2, ETS1, ETS2, ETV1,
ETV2, ETV3, ETV4, ETV5, ETV6, EVA1A, EVA1B, EVA1C, EVC, EVC2, EVI2A, EVI2B, EVI5, EVI5L, EVL, EVX1, EVX2, EWSR1, EXD1, EXD2, EXD3, EXO1, EXO5, EXOC1, EXOC1L,
EXOC2, EXOC3L1, EXOC3L4, EXOC4, EXOC5, EXOC6, EXOC6B, EXOC7, EXOC8, EXOG, EXOSC1, EXOSC10, EXOSC2, EXOSC3, EXOSC4, EXOSC5, EXOSC6, EXOSC7, EXOSC8, EXOSC9, EXPH5, EXT1, EXT2, EXTL1, EXTL2,
EXTL3, EYA1, EYA2, EYA3, EYS, EZH1, EZH2, EZR, F10, F11, F11R, F12, F13A1, F13B, F2, F2R, F2RL1, F2RL2, F3, F5, F7, F8, F8A1, FA2H, FAABTP,
FAAH, FAAH2, FAAP100, FAAP20, FAAP24, FABP1, FABP3, FABP5, FABP6, FADD, FADS1, FADS2, FADS3, FAF1, FAF2, FAH, FAHD1, FAHD2A, FAHD2B, FAIM, FAM107A, FAM107B, FAM110A, FAM110B, FAM110C,
FAM111A, FAM111B, FAM114A1, FAM114A2, FAM117A, FAM117B, FAM120A, FAM120AOS, FAM120B, FAM124A, FAM131A, FAM131B, FAM131C, FAM133A, FAM133B, FAM135A, FAM13A, FAM13B, FAM13C, FAM149A, FAM149B1, FAM151B, FAM156A, FAM161A, FAM161B,
FAM162A, FAM162B, FAM167A, FAM168A, FAM168B, FAM169A, FAM169BP, FAM170B, FAM171A1, FAM171A2, FAM171B, FAM174A, FAM174B, FAM174C, FAM177A1, FAM177B, FAM181A, FAM181B, FAM182B, FAM184A, FAM185A, FAM186A, FAM187A, FAM193A, FAM193B,
FAM199X, FAM204A, FAM20B, FAM20C, FAM216A, FAM217B, FAM218A, FAM219A, FAM219B, FAM220A, FAM221A, FAM221B, FAM222A, FAM222B, FAM227A, FAM227B, FAM228A, FAM228B, FAM229A, FAM229B, FAM234A, FAM234B, FAM240C, FAM241A, FAM241B,
FAM32A, FAM3A, FAM3B, FAM3C, FAM43A, FAM47E, FAM50A, FAM50B, FAM53A, FAM53B, FAM53C, FAM76A, FAM76B, FAM78A, FAM78B, FAM81A, FAM81B, FAM86B1, FAM86B2, FAM86C1P, FAM89A, FAM89B, FAM8A1, FAM91A1, FAM9B,
FAN1, FANCA, FANCB, FANCC, FANCD2, FANCE, FANCG, FANCI, FANCL, FANCM, FANK1, FAR1, FAR2, FARP1, FARP2, FARS2, FARSA, FARSB, FAS, FASLG, FASN, FASTK, FASTKD1, FASTKD2, FASTKD3,
FASTKD4, FASTKD5, FAT1, FAT3, FAT4, FAU, FAXC, FAXDC2, FBF1, FBH1, FBL, FBLL1, FBLN1, FBLN2, FBLN5, FBLN7, FBN1, FBN3, FBP1, FBRS, FBRSL1, FBXL12, FBXL13, FBXL14, FBXL15,
FBXL16, FBXL17, FBXL18, FBXL19, FBXL2, FBXL20, FBXL22, FBXL3, FBXL4, FBXL5, FBXL6, FBXL7, FBXL8, FBXL9P, FBXO10, FBXO11, FBXO15, FBXO16, FBXO17, FBXO2, FBXO21, FBXO22, FBXO24, FBXO25, FBXO27,
FBXO28, FBXO3, FBXO30, FBXO31, FBXO32, FBXO33, FBXO34, FBXO36, FBXO38, FBXO39, FBXO4, FBXO41, FBXO42, FBXO43, FBXO44, FBXO45, FBXO46, FBXO48, FBXO5, FBXO6, FBXO7, FBXO8, FBXO9, FBXW11, FBXW2,
FBXW4, FBXW5, FBXW7, FBXW8, FBXW9, FCAMR, FCAR, FCER2, FCF1, FCGR1BP, FCGR2A, FCGRT, FCHO1, FCHO2, FCHSD1, FCHSD2, FCMR, FCN1, FCRL1, FCRL2, FCRL3, FCRL4, FCRL6, FCRLA, FCRLB,
FCSK, FDCSP, FDFT1, FDPS, FDX1, FDX2, FDXACB1, FDXR, FECH, FEM1A, FEM1B, FEM1C, FEN1, FER, FERMT1, FERMT2, FERMT3, FERRY3, FETUB, FEZ1, FEZ2, FEZF1, FEZF2, FFAR4, FGA,
FGD2, FGD3, FGD4, FGD5, FGD6, FGF1, FGF10, FGF11, FGF12, FGF13, FGF14, FGF18, FGF19, FGF2, FGF20, FGF22, FGF5, FGF7, FGF8, FGF9, FGFBP2, FGFBP3, FGFR1, FGFR1OP2, FGFR2,
FGFR3, FGFR4, FGFRL1, FGG, FGGY, FGL1, FGL2, FGR, FH, FHAD1, FHDC1, FHIP1A, FHIP1B, FHIP2A, FHIP2B, FHIT, FHL3, FHOD1, FHOD3, FIBCD1, FIBP, FICD, FIG4, FIGN, FIGNL1,
FIGNL2, FILIP1, FILIP1L, FIMP1, FIP1L1, FIRRM, FIS1, FITM2, FIZ1, FJX1, FKBP10, FKBP11, FKBP14, FKBP15, FKBP1A, FKBP1B, FKBP2, FKBP3, FKBP4, FKBP5, FKBP7, FKBP8, FKBP9, FKBPL, FKRP,
FKSG59, FKTN, FLAD1, FLCN, FLI1, FLII, FLNA, FLNB, FLNC, FLOT1, FLOT2, FLRT2, FLRT3, FLT3, FLT3LG, FLT4, FLVCR1, FLVCR2, FLYWCH1, FLYWCH2, FMC1, FMN1, FMN2, FMNL1, FMNL2,
FMNL3, FMO4, FMO5, FMR1, FN1, FN3K, FN3KRP, FNBP1, FNBP1L, FNBP4, FNDC1, FNDC11, FNDC3A, FNDC3B, FNDC4, FNDC5, FNDC8, FNIP1, FNIP2, FNTA, FNTB, FOCAD, FOLH1, FOLR3, FOS,
FOSB, FOSL1, FOSL2, FOXA1, FOXA2, FOXA3, FOXB1, FOXB2, FOXC1, FOXC2, FOXD1, FOXD3, FOXF1, FOXF2, FOXG1, FOXH1, FOXI2, FOXI3, FOXJ1, FOXJ2, FOXJ3, FOXK1, FOXK2, FOXL1, FOXL2,
FOXL2NB, FOXL3, FOXM1, FOXN1, FOXN2, FOXN3, FOXN4, FOXO1, FOXO3, FOXO4, FOXO6, FOXP1, FOXP2, FOXP4, FOXQ1, FOXRED1, FOXRED2, FOXS1, FPGS, FPGT, FPR1, FPR3, FRA10AC1, FRAS1, FRAT1,
FRAT2, FREM1, FREM2, FREY1, FRG1, FRK, FRMD1, FRMD3, FRMD4A, FRMD4B, FRMD5, FRMD6, FRMD7, FRMD8, FRMPD1, FRMPD2, FRMPD4, FRRS1, FRS2, FRS3, FRY, FRYL, FRZB, FSAF1, FSBP,
FSCN1, FSCN3, FSD1, FSD1L, FSD2, FSHB, FSIP1, FSIP2, FST, FSTL1, FSTL3, FSTL4, FSTL5, FTCD, FTCDNL1, FTH1, FTL, FTO, FTSJ1, FTSJ3, FUBP1, FUBP3, FUCA1, FUCA2, FUNDC1,
FUNDC2, FUOM, FURIN, FUS, FUT4, FUT5, FUT6, FUT7, FUT8, FUZ, FXN, FXR1, FXR2, FXYD3, FXYD5, FXYD6, FXYD7, FYB1, FYB2, FYCO1, FYN, FYRD1, FYTTD1, FZD1, FZD10,
FZD2, FZD3, FZD4, FZD5, FZD6, FZD7, FZD8, FZD9, FZR1, G0S2, G2E3, G3BP1, G3BP2, G6PC1, G6PC3, G6PD, GAA, GAB1, GAB2, GAB3, GABARAP, GABARAPL1, GABARAPL2, GABBR1, GABBR2,
GABPA, GABPB1, GABPB2, GABRA5, GABRA6, GABRB1, GABRB2, GABRB3, GABRE, GABRG3, GABRQ, GABRR1, GABRR2, GAD1, GAD2, GADD45A, GADD45B, GADD45G, GADD45GIP1, GADL1, GAK, GAL3ST1, GAL3ST3, GAL3ST4, GALC,
GALE, GALK1, GALK2, GALM, GALNS, GALNT1, GALNT10, GALNT11, GALNT12, GALNT13, GALNT14, GALNT15, GALNT16, GALNT17, GALNT18, GALNT2, GALNT3, GALNT4, GALNT6, GALNT7, GALNT8, GALNT9, GALNTL6, GALR1, GALR2,
GALT, GAMT, GAN, GANAB, GANC, GAP43, GAPDH, GAPT, GAPVD1, GAR1, GAREM1, GAREM2, GARIN5A, GARNL3, GARRE1, GARS1, GART, GAS1, GAS2, GAS2L1, GAS2L3, GAS6, GAS7, GASK1A, GASK1B,
GATA2, GATA3, GATA6, GATAD1, GATAD2A, GATAD2B, GATB, GATC, GATD1, GATM, GBA1, GBA2, GBE1, GBF1, GBGT1, GBP2, GBP3, GBP4, GBX1, GBX2, GCA, GCAT, GCC1, GCC2, GCDH,
GCFC2, GCG, GCGR, GCH1, GCHFR, GCKR, GCLC, GCLM, GCN1, GCNT1, GCNT2, GCNT3, GCSAM, GCSH, GDA, GDAP1, GDAP2, GDE1, GDF1, GDF11, GDF15, GDF5, GDF5-AS1, GDF6, GDF7,
GDF9, GDI1, GDI2, GDNF, GDPD1, GDPD2, GDPD5, GDPGP1, GEM, GEMIN2, GEMIN4, GEMIN5, GEMIN6, GEMIN7, GEMIN8, GEN1, GET1, GET4, GFAP, GFER, GFI1, GFI1B, GFM1, GFM2, GFOD1,
GFOD2, GFPT1, GFPT2, GFRA1, GFRA2, GFRA3, GFRA4, GFUS, GFY, GGA1, GGA2, GGA3, GGACT, GGCT, GGCX, GGH, GGN, GGNBP2, GGPS1, GGT1, GGT2P, GGT6, GGT7, GH1, GH2,
GHDC, GHITM, GHR, GHRHR, GHRL, GHSR, GID4, GID8, GIGYF1, GIGYF2, GIMAP2, GIMAP4, GIMAP5, GIMAP8, GIMD1, GIN1, GINM1, GINS1, GINS2, GINS3, GINS4, GIP, GIPC1, GIPC2, GIT1,
GIT2, GJA1, GJA3, GJB1, GJB2, GJB6, GJB7, GJC3, GJD2, GK, GK5, GKAP1, GKN2, GLA, GLB1, GLB1L, GLB1L2, GLB1L3, GLCCI1, GLCE, GLDC, GLE1, GLG1, GLI1, GLI2,
GLI3, GLI4, GLIPR1, GLIPR1L1, GLIPR1L2, GLIPR2, GLIS1, GLIS2, GLIS3, GLMN, GLMP, GLO1, GLOD4, GLOD5, GLP2R, GLRA1, GLRA2, GLRA3, GLRX, GLRX2, GLRX3, GLRX5, GLS, GLS2, GLT6D1,
GLT8D1, GLT8D2, GLTP, GLTPD2, GLUD1, GLUD2, GLUL, GLYATL1, GLYCTK, GLYR1, GM2A, GMCL1, GMDS, GMEB1, GMEB2, GMFB, GMFG, GMIP, GMNC, GMNN, GMPPA, GMPPB, GMPR, GMPR2, GMPS,
GNA11, GNA12, GNA13, GNA14, GNAI1, GNAI2, GNAI3, GNAL, GNAO1, GNAQ, GNAS, GNAT1, GNAT2, GNAT3, GNAZ, GNB1, GNB1L, GNB2, GNB3, GNB4, GNB5, GNE, GNG11, GNG12, GNG2,
GNG3, GNG4, GNG5, GNG7, GNG8, GNGT2, GNL1, GNL2, GNL3, GNL3L, GNLY, GNMT, GNPAT, GNPDA1, GNPDA2, GNPNAT1, GNPTAB, GNPTG, GNRH2, GNS, GOLGA1, GOLGA2, GOLGA3, GOLGA4, GOLGA5,
GOLGA6A, GOLGA6B, GOLGA6C, GOLGA6L4, GOLGA7, GOLGA7B, GOLGA8A, GOLGA8B, GOLGA8F, GOLGA8J, GOLGA8Q, GOLGA8R, GOLGB1, GOLIM4, GOLM1, GOLM2, GOLPH3, GOLPH3L, GOLT1A, GOLT1B, GON4L, GON7, GOPC, GORAB, GORASP1,
GORASP2, GOSR1, GOSR2, GOT1, GOT2, GP1BA, GP1BB, GP2, GP9, GPA33, GPAA1, GPALPP1, GPAM, GPANK1, GPAT2, GPAT3, GPAT4, GPATCH1, GPATCH11, GPATCH2, GPATCH2L, GPATCH3, GPATCH4, GPATCH8, GPBP1,
GPBP1L1, GPC1, GPC2, GPC3, GPC4, GPC5, GPC6, GPCPD1, GPD1L, GPD2, GPER1, GPHA2, GPHN, GPHRA, GPHRB, GPI, GPKOW, GPLD1, GPM6A, GPM6B, GPN1, GPN2, GPN3, GPNMB, GPR107,
GPR108, GPR12, GPR132, GPR135, GPR137, GPR137B, GPR137C, GPR139, GPR141, GPR143, GPR146, GPR148, GPR149, GPR15, GPR150, GPR153, GPR155, GPR156, GPR157, GPR158, GPR160, GPR161, GPR162, GPR17, GPR171,
GPR174, GPR176, GPR18, GPR180, GPR19, GPR21, GPR27, GPR3, GPR35, GPR37, GPR37L1, GPR39, GPR4, GPR50, GPR6, GPR63, GPR65, GPR75, GPR78, GPR82, GPR85, GPR88, GPRASP1, GPRASP3, GPRC5A,
GPRC5B, GPRC5C, GPRIN1, GPRIN2, GPRIN3, GPS1, GPS2, GPSM1, GPSM2, GPSM3, GPT, GPT2, GPX1, GPX2, GPX3, GPX4, GPX6, GPX8, GRAMD1A, GRAMD1B, GRAMD1C, GRAMD2A, GRAMD2B, GRAMD4, GRAP,
GRAP2, GRB10, GRB2, GRB7, GREB1, GREB1L, GREM2, GRHL1, GRHL2, GRHL3, GRHPR, GRIA2, GRIA3, GRIA4, GRID1, GRID2, GRIFIN, GRIK4, GRIN1, GRIN2A, GRIN2B, GRIN2C, GRIN2D, GRIN3A, GRIN3B,
GRINA, GRIP1, GRIPAP1, GRK2, GRK3, GRK4, GRK5, GRK6, GRM1, GRM2, GRM3, GRM7, GRM8, GRN, GRP, GRPEL1, GRPEL2, GRPR, GRSF1, GRWD1, GSAP, GSC, GSDMA, GSDMB, GSDMD,
GSDME, GSE1, GSG1L, GSK3A, GSK3B, GSKIP, GSN, GSPT1, GSPT2, GSR, GSS, GSTA4, GSTCD, GSTK1, GSTM1, GSTM2, GSTM3, GSTM4, GSTO1, GSTO2, GSTP1, GSTZ1, GSX1, GTF2A1, GTF2A2,
GTF2B, GTF2E1, GTF2E2, GTF2F1, GTF2F2, GTF2H1, GTF2H2, GTF2H2C, GTF2H3, GTF2H4, GTF2H5, GTF2I, GTF2IRD1, GTF3A, GTF3C1, GTF3C2, GTF3C3, GTF3C4, GTF3C5, GTF3C6, GTPBP1, GTPBP10, GTPBP2, GTPBP3, GTPBP4,
GTPBP6, GTPBP8, GTSE1, GTSF1, GTSF1L, GUCA2A, GUCD1, GUCY1A1, GUCY1A2, GUCY1B1, GUF1, GUK1, GULP1, GUSB, GVQW3, GXYLT1, GXYLT2, GYG1, GYG2, GYS1, GZF1, GZMM, H1-0, H1-10, H1-2,
H1-3, H1-4, H1-5, H2AC11, H2AC12, H2AC14, H2AC20, H2AC21, H2AC25, H2AC4, H2AC6, H2AC7, H2AJ, H2AX, H2AZ1, H2AZ2, H2BC11, H2BC12, H2BC13, H2BC14, H2BC15, H2BC17, H2BC18, H2BC21, H2BC26,
H2BC3, H2BC4, H2BC5, H2BC9, H3-3A, H3C1, H3C15, H4C1, H6PD, HAAO, HABP2, HABP4, HACD1, HACD2, HACD3, HACD4, HACE1, HACL1, HACL2, HADH, HADHA, HADHB, HAGH, HAGHL, HAL,
HAMP, HAO1, HAO2, HAP1, HAPLN1, HAPLN2, HAPLN3, HAPSTR1, HARBI1, HARS1, HARS2, HAS2, HAS3, HASPIN, HAT1, HAUS1, HAUS2, HAUS3, HAUS4, HAUS5, HAUS7, HAUS8, HAVCR1, HAVCR2, HAX1,
HBA1, HBEGF, HBP1, HBQ1, HBS1L, HCAR1, HCAR3, HCCS, HCFC1, HCFC1R1, HCFC2, HCK, HCLS1, HCN2, HCN3, HCRTR1, HCST, HDAC1, HDAC10, HDAC11, HDAC2, HDAC3, HDAC4, HDAC5, HDAC6,
HDAC7, HDAC8, HDAC9, HDDC2, HDDC3, HDGF, HDGFL1, HDGFL2, HDGFL3, HDHD2, HDHD3, HDHD5, HDIP1, HDLBP, HDX, HEATR1, HEATR3, HEATR4, HEATR5A, HEATR5B, HEATR6, HEBP1, HEBP2, HECA, HECTD1,
HECTD2, HECTD3, HECTD4, HECW2, HEG1, HELB, HELLS, HELQ, HELT, HELZ, HELZ2, HEMGN, HEMK1, HEMK2, HENMT1, HEPACAM2, HEPH, HEPN1, HERC1, HERC3, HERC4, HERC5, HERC6, HERPUD1, HERPUD2,
HES1, HES2, HES3, HES4, HES6, HES7, HESX1, HEXA, HEXB, HEXD, HEXIM1, HEXIM2, HEY1, HEY2, HFE, HGD, HGFAC, HGH1, HGS, HGSNAT, HHAT, HHATL, HHEX, HHIP, HIBADH,
HIBCH, HIC1, HID1, HIF1A, HIF1AN, HIF3A, HIGD1A, HIGD1C, HIGD2A, HIGD2B, HIKESHI, HILPDA, HINFP, HINT1, HINT2, HINT3, HIP1, HIP1R, HIPK1, HIPK2, HIPK3, HIRA, HIRIP3, HIVEP1, HIVEP2,
HIVEP3, HJURP, HJV, HK1, HK2, HLA-A, HLA-B, HLA-C, HLA-DMA, HLA-DMB, HLA-DOA, HLA-DPA1, HLA-DPB1, HLA-DQA1, HLA-DRA, HLA-DRB1, HLA-F, HLCS, HLF, HLTF, HM13, HMBOX1, HMBS, HMCES, HMCN1,
HMCN2, HMG20A, HMG20B, HMGA1, HMGA2, HMGB1, HMGB2, HMGCL, HMGCLL1, HMGCR, HMGCS1, HMGCS2, HMGN1, HMGN2, HMGN3, HMGN4, HMGN5, HMGXB3, HMGXB4, HMHB1, HMMR, HMOX1, HMOX2, HMSD, HMX1,
HMX2, HMX3, HNF1A, HNF1B, HNF4A, HNF4G, HNMT, HNRNPA0, HNRNPA1, HNRNPA1L2, HNRNPA2B1, HNRNPA3, HNRNPAB, HNRNPC, HNRNPD, HNRNPDL, HNRNPF, HNRNPH1, HNRNPH2, HNRNPH3, HNRNPK, HNRNPL, HNRNPLL, HNRNPM, HNRNPR,
HNRNPU, HNRNPUL1, HNRNPUL2, HNRNPUL2-BSCL2, HOMER1, HOMER2, HOMER3, HOMEZ, HOOK1, HOOK2, HOOK3, HOPX, HOXA1, HOXA10, HOXA11, HOXA13, HOXA3, HOXA4, HOXA5, HOXA6, HOXA7, HOXA9, HOXB13, HOXB3, HOXB4,
HOXB5, HOXB7, HOXB8, HOXC10, HOXC13, HOXC4, HOXC5, HOXC6, HOXC8, HOXC9, HOXD1, HOXD10, HOXD11, HOXD12, HOXD3, HOXD8, HP, HP1BP3, HPCA, HPCAL1, HPCAL4, HPD, HPDL, HPF1, HPGD,
HPN, HPR, HPS1, HPS3, HPS4, HPS5, HPS6, HPSE, HPX, HR, HRAS, HRCT1, HRG, HRH2, HRH3, HRH4, HRK, HRNR, HROB, HS1BP3, HS2ST1, HS3ST1, HS3ST2, HS3ST3A1, HS3ST3B1,
HS3ST4, HS3ST5, HS6ST1, HS6ST2, HS6ST3, HSBP1, HSBP1L1, HSCB, HSD11B1L, HSD11B2, HSD17B1, HSD17B10, HSD17B11, HSD17B12, HSD17B14, HSD17B2, HSD17B4, HSD17B6, HSD17B7, HSD17B8, HSD3B1, HSD3B7, HSDL1, HSDL2, HSF1,
HSF2, HSF2BP, HSF4, HSH2D, HSP90AA1, HSP90AB1, HSP90B1, HSPA13, HSPA14, HSPA1A, HSPA1B, HSPA1L, HSPA2, HSPA4, HSPA4L, HSPA5, HSPA6, HSPA8, HSPA9, HSPB1, HSPB6, HSPB8, HSPB9, HSPBAP1, HSPBP1,
HSPD1, HSPE1, HSPE1-MOB4, HSPG2, HSPH1, HTATIP2, HTATSF1, HTD2, HTR1A, HTR1E, HTR2B, HTR3A, HTR3B, HTR4, HTR5A, HTR6, HTR7, HTRA1, HTRA2, HTRA4, HTT, HUNK, HUS1, HUWE1, HVCN1,
HYAL2, HYAL3, HYAL4, HYCC1, HYCC2, HYDIN, HYI, HYKK, HYLS1, HYOU1, HYPK, IAH1, IARS1, IARS2, IBA57, IBTK, ICA1, ICA1L, ICAM1, ICAM2, ICAM3, ICAM4, ICAM5, ICE1, ICE2,
ICMT, ID1, ID2, ID3, ID4, IDE, IDH1, IDH2, IDH3A, IDH3B, IDH3G, IDI1, IDNK, IDO1, IDS, IDUA, IER2, IER3, IER3IP1, IER5, IER5L, IFFO1, IFFO2, IFI16, IFI27L1,
IFI27L2, IFI30, IFI35, IFI44, IFI44L, IFI6, IFIH1, IFIT1, IFIT2, IFIT3, IFIT5, IFITM1, IFITM2, IFITM3, IFNAR1, IFNAR2, IFNB1, IFNGR1, IFNGR2, IFNLR1, IFNW1, IFRD1, IFRD2, IFT122, IFT140,
IFT172, IFT20, IFT22, IFT25, IFT27, IFT38, IFT43, IFT46, IFT52, IFT54, IFT56, IFT57, IFT70A, IFT70B, IFT74, IFT80, IFT81, IFT88, IFTAP, IGBP1, IGDCC3, IGDCC4, IGF1, IGF1R, IGF2,
IGF2BP1, IGF2BP2, IGF2BP3, IGF2R, IGFBP1, IGFBP2, IGFBP3, IGFBP4, IGFBP5, IGFBP6, IGFBP7, IGFBPL1, IGFL4, IGFLR1, IGHMBP2, IGHV1-18, IGHV1-24, IGHV1-3, IGHV1-46, IGHV1OR21-1, IGHV3-35, IGHV3-7, IGHV3-72, IGHV3-74, IGHV4-28,
IGHV4-30-2, IGHV4-34, IGKC, IGKJ2, IGKJ3, IGKJ4, IGKJ5, IGKV1-12, IGKV1-16, IGKV1-27, IGKV1-33, IGKV1-39, IGKV1-8, IGKV1D-33, IGKV1D-39, IGKV1D-8, IGKV1OR2-108, IGKV2-24, IGKV2-28, IGKV2-30, IGKV2D-24, IGKV2D-28, IGKV2D-29, IGKV2D-30, IGKV2D-40,
IGKV3-15, IGKV3D-11, IGKV3D-7, IGKV4-1, IGKV6-21, IGKV6D-21, IGKV6D-41, IGLC1, IGLC7, IGLJ3, IGLJ5, IGLJ7, IGLL5, IGLV1-36, IGLV1-40, IGLV1-44, IGLV1-47, IGLV1-51, IGLV10-54, IGLV11-55, IGLV2-33, IGLV2-8, IGLV3-1, IGLV3-10, IGLV3-16,
IGLV3-19, IGLV3-21, IGLV3-22, IGLV3-25, IGLV3-27, IGLV3-32, IGLV3-9, IGLV4-60, IGLV4-69, IGLV5-37, IGLV5-45, IGLV5-48, IGLV5-52, IGLV6-57, IGLV7-43, IGLV7-46, IGLV9-49, IGSF1, IGSF11, IGSF21, IGSF22, IGSF23, IGSF3, IGSF6, IGSF8,
IGSF9, IGSF9B, IK, IKBIP, IKBKB, IKBKE, IKBKG, IKZF1, IKZF2, IKZF3, IKZF4, IKZF5, IL10RA, IL10RB, IL11RA, IL12A, IL12B, IL12RB1, IL12RB2, IL13, IL13RA1, IL15, IL15RA, IL16, IL17C,
IL17D, IL17RA, IL17RB, IL17RC, IL17RD, IL18, IL18BP, IL18R1, IL19, IL1R2, IL1RAP, IL1RAPL2, IL1RN, IL20, IL20RA, IL20RB, IL21R, IL22RA1, IL23A, IL23R, IL24, IL27, IL27RA, IL2RA, IL2RB,
IL2RG, IL32, IL33, IL34, IL36R, IL40, IL4I1, IL4R, IL5, IL5RA, IL6, IL6R, IL6ST, IL7, IL7R, ILDR1, ILDR2, ILF2, ILF3, ILK, ILKAP, ILRUN, IMMP1L, IMMP2L, IMMT,
IMP3, IMP4, IMPA1, IMPA2, IMPACT, IMPDH1, IMPDH2, IMPG1, INA, INAFM1, INAFM2, INAVA, INCA1, INCENP, INF2, ING1, ING2, ING3, ING4, ING5, INHA, INHBA, INHBB, INHBE, INIP,
INKA1, INKA2, INMT, INMT-MINDY4, INO80, INO80B, INO80B-WBP1, INO80C, INO80D, INO80E, INPP1, INPP4A, INPP4B, INPP5A, INPP5B, INPP5D, INPP5E, INPP5F, INPP5K, INPPL1, INSIG1, INSIG2, INSL5, INSL6, INSM1,
INSM2, INSR, INSRR, INSYN2A, INSYN2B, INTS1, INTS10, INTS12, INTS13, INTS14, INTS15, INTS2, INTS3, INTS4, INTS5, INTS6, INTS6L, INTS7, INTS8, INTS9, INTU, INVS, IP6K1, IP6K2, IPCEF1
